Gene set: chromatin-mediated maintenance of transcription (GO:0048096)
Species: Drosophila melanogaster
Database: FlyEnrichr library GO Biological Process 2018
Set type: genes annotated to a Gene Ontology biological process

Genes (9):
- Ada3 (transcriptional Adaptor 3)
- ash1 (absent, small, or homeotic discs 1)
- ash2 (absent, small, or homeotic discs 2)
- CG40228 (uncharacterized protein)
- esc (extra sexcombs)
- gpp (grappa)
- pho (pleiohomeotic)
- tara (taranis)
- tna (tonalli)
